regulation of protein export from nucleus (GO:0046825)
Mus musculus, miEAA, GO Annotations indirect mature

microRNAs (33):
mmu-miR-1192 mmu-miR-1195 mmu-miR-1199-5p mmu-miR-124-3p mmu-miR-149-5p mmu-miR-155-5p mmu-miR-17-5p mmu-miR-181a-5p mmu-miR-205-5p mmu-miR-3060-3p mmu-miR-3089-5p mmu-miR-329-3p mmu-miR-344-3p mmu-miR-362-3p mmu-miR-376c-3p mmu-miR-3964 mmu-miR-425-5p mmu-miR-466f-3p mmu-miR-466m-3p mmu-miR-466o-3p mmu-miR-466q mmu-miR-467f mmu-miR-471-5p mmu-miR-495-3p mmu-miR-5135
mmu-miR-541-5p mmu-miR-615-5p mmu-miR-665-3p mmu-miR-669c-3p mmu-miR-669f-3p mmu-miR-706 mmu-miR-709 mmu-miR-760-5p
